Organism: Homo sapiens
Source: MSigDB 2026.2.Hs, Human Phenotype Ontology

Members (17):
BRAF, DSTYK, GTF2H4, KITLG, KRAS, MAP2K1, MAP2K2, MAPK1, NRAS, PDE11A, PORCN, PRKAR1A, PTPN11, RAF1, SHOC2, SMARCAL1, STK11

Gene list: HP_MULTIPLE_LENTIGINES
Multiple lentigines. Presence of an unusually high number of lentigines (singular: lentigo), which are flat, tan to brown oval spots. [https://orcid.org/0000-0002-0736-9199]
Exact source: HP:0001003
